# T cell, Ovary

Organism: Homo sapiens
Source: CellMarker 2.0
Tissue: Ovary
Condition: normal

Marker genes (4):
- CD3G (CD3 gamma subunit of T-cell receptor complex): experiment (PMID 34238352)
- TRAC (T cell receptor alpha constant): experiment (PMID 34238352)
- CD3D (CD3 delta subunit of T-cell receptor complex): experiment (PMID 34238352)
- CD3E (CD3 epsilon subunit of T-cell receptor complex): experiment (PMID 34238352)

Cell Ontology: CL:0000084
Papers: High-grade serous tubo-ovarian cancer refined with single-cell RNA sequencing: specific cell subtypes influence survival and determine molecular subtype classification. Genome medicine 2021 (PMID 34238352)
